Glutathione metabolism
Mus musculus, miEAA, KEGG mature

microRNAs (77):
- mmu-miR-105
- mmu-miR-1187
- mmu-miR-1198-5p
- mmu-miR-122-5p
- mmu-miR-124-3p
- mmu-miR-129-1-3p
- mmu-miR-129-2-3p
- mmu-miR-129-5p
- mmu-miR-136-5p
- mmu-miR-181a-5p
- mmu-miR-1894-5p
- mmu-miR-1896
- mmu-miR-1897-5p
- mmu-miR-1955-3p
- mmu-miR-1971
- mmu-miR-1981-5p
- mmu-miR-19a-3p
- mmu-miR-19b-3p
- mmu-miR-223-3p
- mmu-miR-26a-5p
- mmu-miR-27a-3p
- mmu-miR-291a-3p
- mmu-miR-294-3p
- mmu-miR-295-3p
- mmu-miR-297b-3p
- mmu-miR-302a-3p
- mmu-miR-302b-3p
- mmu-miR-302d-3p
- mmu-miR-3069-3p
- mmu-miR-3071-5p
- mmu-miR-3086-3p
- mmu-miR-3095-3p
- mmu-miR-30e-5p
- mmu-miR-3105-3p
- mmu-miR-323-5p
- mmu-miR-335-5p
- mmu-miR-340-5p
- mmu-miR-344f-3p
- mmu-miR-3473c
- mmu-miR-34b-5p
- mmu-miR-376a-3p
- mmu-miR-3971
- mmu-miR-409-3p
- mmu-miR-466a-3p
- mmu-miR-466a-5p
- mmu-miR-466d-3p
- mmu-miR-466d-5p
- mmu-miR-466e-3p
- mmu-miR-466e-5p
- mmu-miR-466h-5p
- mmu-miR-466i-5p
- mmu-miR-466j
- mmu-miR-466k
- mmu-miR-466l-5p
- mmu-miR-466m-5p
- mmu-miR-466n-3p
- mmu-miR-466n-5p
- mmu-miR-466p-5p
- mmu-miR-467g
- mmu-miR-5098
- mmu-miR-511-3p
- mmu-miR-532-3p
- mmu-miR-669a-3-3p
- mmu-miR-669a-3p
- mmu-miR-669f-3p
- mmu-miR-669m-3p
- mmu-miR-669m-5p
- mmu-miR-669o-3p
- mmu-miR-673-3p
- mmu-miR-687
- mmu-miR-709
- mmu-miR-741-3p
- mmu-miR-758-3p
- mmu-miR-871-5p
- mmu-miR-876-5p
- mmu-miR-9-5p
- mmu-miR-96-5p
